GO term: sulfurtransferase activity
Species: Rattus norvegicus
Database: Gene Ontology annotations
Description: Catalysis of the transfer of sulfur atoms from one compound (donor) to another (acceptor).
Identifier: GO:0016783
Synonyms: sulphurtransferase activity
Parent terms: is a transferase activity, transferring sulphur-containing groups
Child terms with annotated genes: thiosulfate-cyanide sulfurtransferase activity (2); molybdenum cofactor sulfurtransferase activity (1); 3-mercaptopyruvate sulfurtransferase activity (1); lipoate synthase activity (1); molybdopterin synthase activity (1); cysteine desulfurase activity (1); thiosulfate-thiol sulfurtransferase activity (1); molybdopterin-synthase sulfurtransferase activity (1); tRNA-5-taurinomethyluridine 2-sulfurtransferase activity (1)
Aspect: molecular function
Evidence codes: IBA biological aspect of ancestor; IEA electronic annotation; ISO sequence orthology; TAS traceable author statement

Genes annotated directly (6):
- Trmu (tRNA mitochondrial 2-thiouridylase): enables, IEA
- Ctu2 (cytosolic thiouridylase subunit 2): enables, IBA
- Lias (lipoic acid synthetase): enables, IEA
- Tst (thiosulfate sulfurtransferase): enables, TAS; IEA; IBA
- Mpst (mercaptopyruvate sulfurtransferase): enables, IEA
- Mocs3 (molybdenum cofactor synthesis 3): enables, IEA; ISO

Further genes annotated to more specific terms (4):
Mocos, Mocs2, Nfs1, Tstd1
